DNA2
Homo sapiens, Enrichr library BioPlex 2017

Set type: proteins that physically interact with the named protein or belong to its complex
Resource: http://bioplex.hms.harvard.edu/

Genes (19):
- AKAP11 (A-kinase anchoring protein 11)
- BORA (BORA aurora kinase A activator)
- BUB1 (BUB1 mitotic checkpoint serine/threonine kinase)
- CDR2 (cerebellar degeneration related protein 2)
- CIAO1 (cytosolic iron-sulfur assembly component 1)
- DNAJC7 (DnaJ heat shock protein family (Hsp40) member C7)
- FAT4 (FAT atypical cadherin 4)
- GCLM (glutamate-cysteine ligase modifier subunit)
- HAUS7 (HAUS augmin like complex subunit 7)
- HMGCR (3-hydroxy-3-methylglutaryl-CoA reductase)
- MMS19 (MMS19 cytosolic iron-sulfur assembly component)
- MSTO1 (misato mitochondrial distribution and morphology regulator 1)
- NOB1 (NIN1 (RPN12) binding protein 1 homolog)
- NRBP1 (nuclear receptor binding protein 1)
- PRKACB (protein kinase cAMP-activated catalytic subunit beta)
- RAD51 (RAD51 recombinase)
- SMG7 (SMG7 nonsense mediated mRNA decay factor)
- TARS3 (threonyl-tRNA synthetase 3)
- WASHC2A (WASH complex subunit 2A)
